Down syndrome
Mus musculus, Rat Genome Database disease ontology annotations

A chromosomal duplication syndrome that is characterized by flat-looking facial features and weak muscle tone (hypotonia) in infancy and is caused by trisomy of all or a critical portion of chromosome 21 and is associated with intellectual disability.

Identifier: DOID:14250
Synonyms: 47,XX,+21; 47,XY,+21; complete trisomy 21 syndrome; Down's syndrome; Down's syndrome - trisomy 21; Downs syndrome
Parent terms: is a intellectual disability; is a Trisomy; is a Multiple Abnormalities
Child terms with annotated genes: transient myeloproliferative syndrome (1); myeloid leukemia associated with Down Syndrome (10)
Evidence codes: IAGP association of genotype and phenotype; IEP expression pattern; IMP mutant phenotype; ISO sequence orthology

Genes annotated directly (48):
- Ercc2 (excision repair cross-complementing rodent repair deficiency, complementation group 2): ISO PMID:9714461
- Snap25 (synaptosomal-associated protein 25): ISO PMID:12499044
- Arpc4 (actin related protein 2/3 complex, subunit 4): ISO PMID:12054546
- Vip (vasoactive intestinal polypeptide): IEP PMID:19037032; ISO from CTD PMID:16289943
- Ercc3 (excision repair cross-complementing rodent repair deficiency, complementation group 3): ISO PMID:10328528
- Napb (N-ethylmaleimide sensitive fusion protein attachment protein beta): ISO PMID:11244216
- Cxcl15 (C-X-C motif chemokine ligand 15): ISO from CTD PMID:16289943
- Gata1 (GATA binding protein 1): ISO from ClinVar PMID:16783379
- Reln (reelin): ISO PMID:20025970
- Tuba1a (tubulin, alpha 1A): ISO PMID:21262400
- Ntf3 (neurotrophin 3): ISO from CTD PMID:16289943
- Ctss (cathepsin S): ISO PMID:7717452
- Hnmt (histamine N-methyltransferase): ISO PMID:11880199
- Dbn1 (drebrin 1): ISO PMID:12009525
- Timp1 (tissue inhibitor of metalloproteinase 1): ISO PMID:24519975
- Hspd1 (heat shock protein 1 (chaperonin)): ISO PMID:12515899
- Rplp0 (ribosomal protein lateral stalk subunit P0): ISO PMID:25261685
- Mmp9 (matrix metallopeptidase 9): ISO PMID:24519975
- Mthfd1 (methylenetetrahydrofolate dehydrogenase (NADP+ dependent), methenyltetrahydrofolate cyclohydrolase, formyltetrahydrofolate synthase): ISO PMID:15068241 | susceptibility, ISO PMID:25671679
- Mthfr (methylenetetrahydrofolate reductase): ISO from CTD PMID:16353284 | susceptibility, ISO PMID:16489479
- S100b (S100 protein, beta polypeptide, neural): ISO from CTD PMID:12888777
- Brip1 (BRCA1 interacting protein C-terminal helicase 1): ISO PMID:25391381
- Col11a2 (collagen, type XI, alpha 2): ISO from ClinVar PMID:28492532
- Mir155 (microRNA 155): ISO from CTD PMID:29403643
- Pik3ca (phosphatidylinositol-4,5-bisphosphate 3-kinase catalytic subunit alpha): ISO from ClinVar PMID:25741868
- Mirlet7c-1 (microRNA let7c-1): ISO from CTD PMID:29403643
- Actr1a (ARP1 actin-related protein 1A, centractin alpha): ISO PMID:11829462
- Igfbp3 (insulin-like growth factor binding protein 3): ISO PMID:9469274
- Myl7 (myosin, light polypeptide 7, regulatory): IEP PMID:12083776
- Alms1 (ALMS1, centrosome and basal body associated): ISO from ClinVar PMID:28492532
- Prdx6 (peroxiredoxin 6): ISO from CTD PMID:11771762
- Bnip1 (BCL2/adenovirus E1B interacting protein 1): ISO PMID:15716609
- Gart (phosphoribosylglycinamide formyltransferase): ISO PMID:9328467
- Gdi2 (GDP dissociation inhibitor 2): ISO PMID:11771757
- Prdx2 (peroxiredoxin 2): ISO from CTD PMID:11771762
- Sod1 (superoxide dismutase 1, soluble): ISO from CTD PMID:11181815; ISO PMID:15464862
- Rcan1 (regulator of calcineurin 1): ISO from CTD PMID:15906378
- Mir99a (microRNA 99a): ISO from CTD PMID:29403643
- Mir125b-2 (microRNA 125b-2): ISO from CTD PMID:29403643
- Fabp3 (fatty acid binding protein 3, muscle and heart): ISO PMID:15068254
- Mir802 (microRNA 802): ISO from CTD PMID:29403643
- Srsf4 (serine and arginine-rich splicing factor 4): ISO PMID:16847874
- Dyrk1a (dual-specificity tyrosine phosphorylation regulated kinase 1a): IAGP from MouseDO; ISO PMID:18658135; ISO PMID:18696092 | treatment, IMP PMID:23220201; IMP PMID:28647555
- Pcnt (pericentrin (kendrin)): ISO PMID:22552340; ISO PMID:23979692
- Gstm2 (glutathione S-transferase, mu 2): ISO from CTD PMID:11771762
- Slc19a1 (solute carrier family 19 (folate transporter), member 1): ISO from CTD PMID:16845273
- Calca (calcitonin/calcitonin-related polypeptide, alpha): ISO from CTD PMID:16289943
- Kcnj6 (potassium inwardly-rectifying channel, subfamily J, member 6): IEP PMID:22178330

Shown not to apply (1):
- Mthfd1 : no association, ISO PMID:22339736

Further genes annotated to more specific terms (9):
Stag2 Trp53 Kansl1 Ctcf Nras Ezh2 Jak1 Rad21 Dcaf7
